Thrombophilia
Homo sapiens, Enrichr library DisGeNET

Set type: genes associated with a disease
Resource: https://www.disgenet.org

Genes (83):
- A2M (alpha-2-macroglobulin)
- ABO (ABO, alpha 1-3-N-acetylgalactosaminyltransferase and alpha 1-3-galactosyltransferase)
- ACAD8 (acyl-CoA dehydrogenase family member 8)
- ACE (angiotensin I converting enzyme)
- ADAMTS13 (ADAM metallopeptidase with thrombospondin type 1 motif 13)
- AK3 (adenylate kinase 3)
- ALB (albumin)
- ANXA2 (annexin A2)
- ANXA5 (annexin A5)
- APC (APC regulator of Wnt signaling pathway)
- APOE (apolipoprotein E)
- APOH (apolipoprotein H)
- ATXN3 (ataxin 3)
- BLOC1S2 (biogenesis of lysosomal organelles complex 1 subunit 2)
- BRCA2 (BRCA2 DNA repair associated)
- C1QBP (complement C1q binding protein)
- C3 (complement C3)
- CBS (cystathionine beta-synthase)
- CD177 (CD177 molecule)
- COX8A (cytochrome c oxidase subunit 8A)
- CPB2 (carboxypeptidase B2)
- DLD (dihydrolipoamide dehydrogenase)
- EGFR (epidermal growth factor receptor)
- ELF3 (E74 like ETS transcription factor 3)
- ESR1 (estrogen receptor 1)
- F11 (coagulation factor XI)
- F12 (coagulation factor XII)
- F13A1 (coagulation factor XIII A chain)
- F2 (coagulation factor II, thrombin)
- F3 (coagulation factor III, tissue factor)
- F5 (coagulation factor V)
- F7 (coagulation factor VII)
- F8 (coagulation factor VIII)
- F9 (coagulation factor IX)
- FGA (fibrinogen alpha chain)
- FGB (fibrinogen beta chain)
- FGFR4 (fibroblast growth factor receptor 4)
- GATA2 (GATA binding protein 2)
- GTPBP1 (GTP binding protein 1)
- HABP2 (hyaluronan binding protein 2)
- HRG (histidine rich glycoprotein)
- IL6 (interleukin 6)
- ITGB3 (integrin subunit beta 3)
- JAK2 (Janus kinase 2)
- KLK3 (kallikrein related peptidase 3)
- LOC100505909 (histidine-rich glycoprotein)
- LOC102724560 (cystathionine beta-synthase like)
- LPA (lipoprotein(a))
- MEFV (MEFV innate immunity regulator, pyrin)
- MIR19B1 (microRNA 19b-1)
- MIR20A (microRNA 20a)
- MTHFR (methylenetetrahydrofolate reductase)
- MYD88 (MYD88 innate immune signal transduction adaptor)
- NOS3 (nitric oxide synthase 3)
- PC (pyruvate carboxylase)
- PGR-AS1 (PGR antisense RNA 1)
- PIGA (phosphatidylinositol glycan anchor biosynthesis class A)
- PLAT (plasminogen activator, tissue type)
- PLG (plasminogen)
- PLSCR1 (phospholipid scramblase 1)
- PPP1R3B (protein phosphatase 1 regulatory subunit 3B)
- PPP1R3C (protein phosphatase 1 regulatory subunit 3C)
- PRH1 (proline rich protein HaeIII subfamily 1)
- PRH2 (proline rich protein HaeIII subfamily 2)
- PROC (protein C, inactivator of coagulation factors Va and VIIIa)
- PROCR (protein C receptor)
- PROS1 (protein S)
- PTEN (phosphatase and tensin homolog)
- REN (renin)
- SERPINA10 (serpin family A member 10)
- SERPINB2 (serpin family B member 2)
- SERPINC1 (serpin family C member 1)
- SERPIND1 (serpin family D member 1)
- SERPINE1 (serpin family E member 1)
- SH2B2 (SH2B adaptor protein 2)
- SLC25A10 (solute carrier family 25 member 10)
- STAT4 (signal transducer and activator of transcription 4)
- TFPI (tissue factor pathway inhibitor)
- TGFB1 (transforming growth factor beta 1)
- THBD (thrombomodulin)
- TNF (tumor necrosis factor)
- VWF (von Willebrand factor)
- WG (Wegener granulomatosis)
